ADNP (Homo sapiens): relations recorded in curated interaction databases

ADNP interacts with ABCC6 (BioGRID) [PMID 29704455]; ABTB2 (BioGRID) [PMID 33961781]; ACTC1 (BioGRID) [PMID 30890647]; ADNP2 (BioGRID) [PMID 24981860]; AHDC1 (BioGRID) [PMID 24981860]; AIM2 (IntAct/BioGRID) [PMID 25665578]; AR (BioGRID) [PMID 35785414]; ARID1A (BioGRID) [PMID 17878164]; ATRX (BioGRID) [PMID 34162889]; BAG2 (BioGRID) [PMID 33961781]; BMI1 (BioGRID) [PMID 24457600]; BOD1L1 (BioGRID) [PMID 35831314]; BRD3 (BioGRID) [PMID 30554943]; BRD4 (BioGRID) [PMID 30554943, 32416067]; CBX1 (IntAct/BioGRID) [PMID 20850016, 21888893, 24981860, 26496610, 27705803, 35271311]; CBX3 (IntAct/BioGRID) [PMID 20850016, 21888893, 24981860, 27705803, 29795351, 32533114 and 2 more]; CBX5 (IntAct/BioGRID) [PMID 20562864, 21888893, 24981860, 27705803]; CCDC71L (BioGRID) [PMID 24981860]; CCDC8 (BioGRID) [PMID 24711643]; CCT8L2 (BioGRID) [PMID 33961781]; CDC27 (BioGRID) [PMID 21988832]; CDC5L (IntAct) [PMID 20467437]; CFTR (IntAct) [PMID 36012204]; CHAF1A (BioGRID) [PMID 24981860]; CHAF1B (BioGRID) [PMID 24981860].
ADNP interacts with CHAMP1 (BioGRID) [PMID 24981860]; CHD3 (BioGRID) [PMID 28977666]; CHD4 (BioGRID) [PMID 24981860, 28977666, 29795351, 32533114, 32744500, 33283408 and 1 more]; CIC (BioGRID) [PMID 29844126]; CIT (BioGRID) [PMID 31586073]; COPG1 (BioGRID) [PMID 35831314]; COPS3 (BioGRID) [PMID 35831314]; CRYAA (BioGRID) [PMID 33961781]; CSNK2A1 (BioGRID) [PMID 36736316]; CSNK2A2 (BioGRID) [PMID 36736316]; CSNK2A3 (BioGRID) [PMID 36736316]; CSNK2B (BioGRID) [PMID 35271311]; CTNNB1 (BioGRID) [PMID 32533114]; CUL3 (BioGRID) [PMID 35563538]; DAXX (IntAct/BioGRID) [PMID 24981860, 26496610, 33961781]; DDA1 (BioGRID) [PMID 37689310]; DSN1 (BioGRID) [PMID 24981860]; DYNLL1 (IntAct/BioGRID) [PMID 26496610, 33961781, 35271311]; DYNLL2 (BioGRID) [PMID 33961781]; EBNA1BP2 (BioGRID) [PMID 22939629]; EED (BioGRID) [PMID 24457600]; EIF3D (BioGRID) [PMID 33961781]; EMD (BioGRID) [PMID 22939629]; ESR1 (BioGRID) [PMID 23403292]; ESR2 (BioGRID) [PMID 29509190].
ADNP interacts with FANCD2 (BioGRID) [PMID 31180492]; FBXL13 (BioGRID) [PMID 29348145]; FHL3 (BioGRID) [PMID 33961781]; FOXC1 (BioGRID) [PMID 34551306]; FOXE1 (IntAct/BioGRID) [PMID 25609649]; FOXG1 (IntAct/BioGRID) [PMID 25609649]; FOXJ2 (IntAct/BioGRID) [PMID 25609649]; FOXK2 (IntAct/BioGRID) [PMID 25609649]; FOXQ1 (IntAct/BioGRID) [PMID 25609649]; FOXS1 (IntAct/BioGRID) [PMID 25609649]; GRK6 (BioGRID) [PMID 33961781]; H2AX (BioGRID) [PMID 28242625]; H2AZ1 (BioGRID) [PMID 28242625, 35271311]; H2BC10 (BioGRID) [PMID 34079125]; H2BC11 (BioGRID) [PMID 24981860]; H2BC21 (BioGRID) [PMID 35271311]; H2BC4 (BioGRID) [PMID 34079125]; H2BC6 (BioGRID) [PMID 34079125]; H2BC7 (BioGRID) [PMID 34079125]; H2BC8 (BioGRID) [PMID 34079125]; H3-3A (BioGRID) [PMID 36089195]; H3-3B (BioGRID) [PMID 36089195]; H3-4 (BioGRID) [PMID 20850016]; H3C1 (IntAct/BioGRID) [PMID 29568061, 34079125, 36089195]; H3C10 (IntAct/BioGRID) [PMID 29568061, 34079125, 36089195].
ADNP interacts with H3C11 (IntAct/BioGRID) [PMID 29568061, 34079125, 36089195]; H3C12 (IntAct/BioGRID) [PMID 29568061, 34079125, 36089195]; H3C2 (IntAct/BioGRID) [PMID 29568061, 34079125, 36089195]; H3C3 (IntAct/BioGRID) [PMID 29568061, 34079125, 36089195]; H3C4 (IntAct/BioGRID) [PMID 29568061, 34079125, 36089195]; H3C6 (IntAct/BioGRID) [PMID 29568061, 34079125, 36089195]; H3C7 (IntAct/BioGRID) [PMID 29568061, 34079125, 36089195]; H3C8 (IntAct/BioGRID) [PMID 29568061, 34079125, 36089195]; H4C1 (BioGRID) [PMID 30804502]; H4C11 (BioGRID) [PMID 30804502]; H4C12 (BioGRID) [PMID 30804502]; H4C13 (BioGRID) [PMID 30804502]; H4C14 (BioGRID) [PMID 30804502]; H4C15 (BioGRID) [PMID 30804502]; H4C16 (BioGRID) [PMID 30804502]; H4C2 (BioGRID) [PMID 30804502]; H4C3 (BioGRID) [PMID 30804502]; H4C4 (BioGRID) [PMID 30804502]; H4C5 (BioGRID) [PMID 30804502]; H4C6 (BioGRID) [PMID 30804502]; H4C8 (BioGRID) [PMID 30804502]; H4C9 (BioGRID) [PMID 30804502]; HADHA (BioGRID) [PMID 35831314]; HDAC1 (IntAct/BioGRID) [PMID 23752268, 26496610]; HDAC11 (IntAct/BioGRID) [PMID 23752268].
ADNP interacts with HDAC7 (IntAct/BioGRID) [PMID 26186194, 28514442, 33961781]; HDGFL2 (BioGRID) [PMID 24981860]; HNF4A (IntAct/BioGRID) [PMID 35140242]; HNRNPCL2 (BioGRID) [PMID 33961781]; HSPA2 (BioGRID) [PMID 33961781]; HSPA8 (BioGRID) [PMID 32687490]; HUWE1 (BioGRID) [PMID 35831314]; ILK (IntAct/BioGRID) [PMID 25852190]; JUN (IntAct) [PMID 25609649]; KDM1A (BioGRID) [PMID 34079125]; KIF14 (BioGRID) [PMID 31586073]; KIF21A (BioGRID) [PMID 35831314]; KIFBP (BioGRID) [PMID 35831314]; KLF8 (IntAct/BioGRID) [PMID 35140242]; KPNA1 (IntAct/BioGRID) [PMID 26496610, 33961781]; KPNA4 (IntAct/BioGRID) [PMID 35044719, 35831314]; KPNA5 (BioGRID) [PMID 33961781]; L3MBTL2 (BioGRID) [PMID 24981860]; LIN28A (BioGRID) [PMID 32533114]; LRIF1 (BioGRID) [PMID 24981860]; MACROH2A1 (BioGRID) [PMID 28242625]; MAD2L1 (BioGRID) [PMID 33961781]; MAP1B (BioGRID) [PMID 35831314]; MAP1LC3B (IntAct/BioGRID) [PMID 21900206]; MECOM (BioGRID) [PMID 23858473].
ADNP interacts with MGA (BioGRID) [PMID 24981860]; MIER1 (BioGRID) [PMID 35831314]; MIS12 (BioGRID) [PMID 24981860]; MYC (IntAct/BioGRID) [PMID 21150319, 29467282, 30415952, 36424410]; MYCN (BioGRID) [PMID 35013218]; NAA40 (BioGRID) [PMID 33916271]; NCAPH2 (IntAct/BioGRID) [PMID 28514442, 33961781]; NCOR2 (IntAct) [PMID 35044719]; NFATC1 (IntAct/BioGRID) [PMID 25609649]; NFATC2 (BioGRID) [PMID 27637333]; NFIA (BioGRID) [PMID 22939629]; NOL4 (BioGRID) [PMID 33961781]; NR2C2 (BioGRID) [PMID 30463901]; NSD2 (BioGRID) [PMID 31248990]; NSL1 (BioGRID) [PMID 24981860]; NT5C2 (BioGRID) [PMID 35831314]; NTRK1 (BioGRID) [PMID 25921289]; NUBP1 (BioGRID) [PMID 33961781]; NUMA1 (BioGRID) [PMID 35271311]; PABPC1 (IntAct) [PMID 26496610]; PBK (BioGRID) [PMID 35831314]; PCDHB15 (IntAct/BioGRID) [PMID 26496610]; PCGF6 (BioGRID) [PMID 24981860]; PHAX (BioGRID) [PMID 35831314]; PHF7 (BioGRID) [PMID 26186194].
ADNP interacts with PHGDH (BioGRID) [PMID 22939629]; PIP (BioGRID) [PMID 33961781]; PLCG1 (IntAct) [PMID 17474147]; PLEKHA4 (BioGRID) [PMID 31091453]; PLEKHG7 (BioGRID) [PMID 33961781]; PMF1 (BioGRID) [PMID 24981860]; PNMA2 (BioGRID) [PMID 33961781]; POGZ (BioGRID) [PMID 24981860]; POLG2 (IntAct/BioGRID) [PMID 28514442, 33961781]; QPRT (IntAct/BioGRID) [PMID 26186194, 28514442, 33961781]; RBPJ (BioGRID) [PMID 25609649]; RECQL4 (BioGRID) [PMID 29229926]; RNF2 (BioGRID) [PMID 24457600]; RPL31 (IntAct/BioGRID) [PMID 30021884]; RPS19BP1 (BioGRID) [PMID 24981860]; RRS1 (BioGRID) [PMID 22939629]; SAP18 (BioGRID) [PMID 22939629]; SCAI (BioGRID) [PMID 24981860]; SEPTIN2 (BioGRID) [PMID 22939629]; SETDB1 (BioGRID) [PMID 35831314]; SIRT6 (BioGRID) [PMID 34244565]; SIRT7 (BioGRID) [PMID 22586326]; SLX4 (BioGRID) [PMID 37071664]; SMARCA4 (BioGRID) [PMID 17878164]; SMARCC2 (BioGRID) [PMID 17878164].
ADNP interacts with SMC5 (IntAct) [PMID 36373674]; SNW1 (IntAct) [PMID 20467437]; SOX2 (BioGRID) [PMID 28794006]; SSRP1 (BioGRID) [PMID 35271311]; STAU1 (BioGRID) [PMID 30948266]; SWSAP1 (IntAct) [PMID 31665741]; SYT2 (BioGRID) [PMID 33961781]; TBX5 (BioGRID) [PMID 35182466]; TEAD2 (IntAct/BioGRID) [PMID 25609649]; TERF2IP (BioGRID) [PMID 34079125]; THRSP (BioGRID) [PMID 33961781]; TIPARP (BioGRID) [PMID 35439318]; TOP1 (BioGRID) [PMID 35271311]; TP53 (BioGRID) [PMID 32807901, 34795231]; TRIM25 (BioGRID) [PMID 29117863]; TRIM27 (BioGRID) [PMID 32533114]; TRIM67 (BioGRID) [PMID 36215168]; TXNIP (BioGRID) [PMID 27437069]; USP37 (BioGRID) [PMID 26299517]; USP9X (BioGRID) [PMID 35831314]; VARS1 (BioGRID) [PMID 35831314]; VCP (BioGRID) [PMID 29540532]; WDR5 (BioGRID) [PMID 24981860]; XRCC6 (BioGRID) [PMID 30585729]; YY1 (IntAct/BioGRID) [PMID 35140242].
ADNP interacts with ZKSCAN8 (BioGRID) [PMID 33961781]; ZMYM2 (BioGRID) [PMID 32891193, 33961781]; ZMYM4 (IntAct/BioGRID) [PMID 27705803]; ZNF292 (BioGRID) [PMID 24981860]; ZNF524 (IntAct/BioGRID) [PMID 26186194, 28514442, 33961781]; ZNF581 (IntAct/BioGRID) [PMID 28514442, 33961781]; ZNF644 (IntAct/BioGRID) [PMID 24981860, 26496610]; ZRANB1 (BioGRID) [PMID 35944360]; ZSCAN20 (IntAct/BioGRID) [PMID 26186194, 28514442, 33961781].